normal cellular response to water deprivation
Schizosaccharomyces pombe, PomBase single-locus phenotype annotations

A cellular response phenotype observed in the vegetative growth phase of the life cycle in which the cellular response to water deprivation is normal (i.e. indistinguishable from wild type).

Identifier: FYPO:0001455
Synonyms: normal cellular response to dehydration; normal cellular response to water deprivation during vegetative growth
Parent terms: is a normal cellular response to stress during vegetative growth

Genes whose perturbation gives this phenotype (1):
- tps1 (alpha,alpha-trehalose-phosphate synthase (UDP-forming)): tps1delta (deletion, cell growth assay) PMID:10223994
